U6atac snRNA binding
Mus musculus, Gene Ontology annotations

Binding to a U6atac small nuclear RNA (U6atac snRNA).

Identifier: GO:0030624
Parent terms: is a snRNA binding
Aspect: molecular function
Evidence codes: IEA electronic annotation; ISO sequence orthology; ISS sequence or structural similarity

Genes annotated directly (1):
- Sart3 (squamous cell carcinoma antigen recognized by T cells 3): enables, ISS; IEA; ISO
